PD233897
Homo sapiens, Probes & Drugs

Targets (16):
- ALDH1A1 (aldehyde dehydrogenase 1 family member A1): biochemical pActivity 4.65
- BLM (BLM RecQ like helicase): biochemical pActivity 4.8
- CYP1A2 (cytochrome P450 family 1 subfamily A member 2): biochemical pActivity 4.8
- CYP2C19 (cytochrome P450 family 2 subfamily C member 19): biochemical pActivity 5.05
- CYP2C9 (cytochrome P450 family 2 subfamily C member 9): biochemical pActivity 5.15
- CYP2D6 (cytochrome P450 family 2 subfamily D member 6 (gene/pseudogene)): biochemical pActivity 5.5
- CYP3A4 (cytochrome P450 family 3 subfamily A member 4): biochemical pActivity 4.7
- FFP: biochemical pActivity 4.7
- HPGD (15-hydroxyprostaglandin dehydrogenase): biochemical pActivity 4.95
- HTT (huntingtin): biochemical pActivity 4.8
- KDM4E (lysine demethylase 4E): biochemical pActivity 4.5
- KMT2A (lysine methyltransferase 2A): biochemical pActivity 4.9
- MAPT (microtubule associated protein tau): biochemical pActivity 4.6
- MEN1 (menin 1): biochemical pActivity 4.9
- PTPN11 (protein tyrosine phosphatase non-receptor type 11): biochemical pActivity 4.9
- TGR: biochemical pActivity 5.2
